Organism: Homo sapiens
Source: Human Protein Atlas

Genes (67):
IGLV3-19, IGHV1-46, IGLC2, IGKV1-33, IGHV3-66, MZB1, IGHV6-1, IGHA2, IGLV5-45, IGHV3-48, IGHV1-58, IGLV7-43, IGKV2-30, IGHJ3, IGLV4-69, IGKV3D-15, IGHV4-59, IGKV1-16, JCHAIN, IGKV3-11, IGKC, IGHJ6, IGHV1-24, IGHG1, IGHG4,
IGHV3-30, IGLV2-8, IGLJ1, IGHV3-53, IGHV3-23, IGLV1-47, IGLV2-23, IGLV9-49, IGKV1-17, IGHV1-69-2, IGKV4-1, IGHV3-21, IGKJ1, IGHV3-33, IGLV1-40, IGHG2, IGHJ4, IGKV1-9, IGKV3D-7, IGHV1-18, IGLV6-57, IGKV3-20, IGKJ2, IGKV1-5, IGHV2-5,
IGLV3-1, IGHG3, IGKV1D-13, IGKV3D-11, IGHV4-61, IGKV1D-43, IGKV6-21, IGHV2-26, IGLV3-10, IGLJ2, IGHV3-7, IGLV2-14, IGLV10-54, IGLV4-60, IGHV3-11, IGLV7-46, IGLC1

Gene class: Kidney - Plasma cells (cell type enriched in tissue)
